# 260 min post first-cleavage Ce

Organism: Caenorhabditis elegans
Source: WormBase development annotations

The time period encompassing the 260th minute post first cleavage at 20 Centigrade with respect to Sulston's lineage tree.

Genes expressed at this stage: WBPaper00040986 (84):
alr-1, ama-1, attf-4, B0310.2, C25D7.10, C50F7.5, cdc-5L, ceh-16, ceh-21, ceh-32, ceh-36, ceh-41, ceh-43, ceh-6, cep-1, cnd-1, dhhc-10, die-1, dpl-1, dpy-31, dsl-1, eef-1A.1, egl-27, egl-5, elt-1,
elt-6, eor-1, F16B12.6, F21D5.9, fkh-4, gadr-1, ges-1, glp-1, hlh-1, hlh-16, hlh-26, hlh-3, hnd-1, lin-11, lin-26, lin-32, lin-39, lsy-27, mab-5, madf-10, mep-1, mir-57, mnm-2, moe-3, myrf-2,
nfyb-1, nhr-171, nhr-2, nhr-23, nhr-25, nhr-49, nhr-67, nhr-68, nhr-69, nhr-79, pal-1, pbrm-1, pgp-3, pha-4, pros-1, R144.3, rad-54.L2, rbm-26, saeg-2, sdz-28, sdz-38, sma-9, sup-37, swsn-7, T22C8.3,
tbx-11, tbx-35, tbx-8, tbx-9, tlp-1, tps-2, unc-130, vab-7, zip-8

Identifier: WBls:0000371
Parent terms: is a occurrent; is a C. elegans life stage occurring during gastrulation; part of gastrulating embryo Ce
